Compound: ROLIPRAM
Species: Homo sapiens
Database: Probes & Drugs

Targets (14):
- BLM (BLM RecQ like helicase): biochemical pActivity 6.0
- CYP3A4 (cytochrome P450 family 3 subfamily A member 4): biochemical pActivity 4.7
- KDM4E (lysine demethylase 4E): biochemical pActivity 4.4
- KMT2A (lysine methyltransferase 2A): biochemical pActivity 4.45
- MAPK1 (mitogen-activated protein kinase 1): biochemical pActivity 5.4
- PDE1A (phosphodiesterase 1A): biochemical pActivity 4.02
- PDE1B (phosphodiesterase 1B): biochemical pActivity 4.02
- PDE1C (phosphodiesterase 1C): biochemical pActivity 4.02
- PDE4A (phosphodiesterase 4A): inhibitor; biochemical pActivity 9.0; cellular pActivity 6.3
- PDE4B (phosphodiesterase 4B): inhibitor; biochemical pActivity 6.5; cellular pActivity 6.06; drug target
- PDE4C (phosphodiesterase 4C): inhibitor; biochemical pActivity 6.5; cellular pActivity 5.78
- PDE4D (phosphodiesterase 4D): inhibitor; biochemical pActivity 7.2; cellular pActivity 6.26
- PDE5A (phosphodiesterase 5A): biochemical pActivity 4.02
- TNF (tumor necrosis factor): biochemical pActivity 5.81; cellular pActivity 6.3
